# nutrition disease

Organism: Rattus norvegicus
Source: Rat Genome Database disease ontology annotations
Further genes annotated only to more specific terms: 1004
Evidence codes: IEP expression pattern; ISO sequence orthology

An acquired metabolic disease that is characterized by an insufficient intake of food or of certain nutrients, by an inability of the body to absorb and use nutrients, or by overconsumption of certain foods.

Genes annotated directly (2):
- Hap1 (huntingtin-associated protein 1): ISO PMID:11971876
- Tfrc (transferrin receptor): IEP PMID:18373698

Identifier: DOID:374
Synonyms: Nutritional Disorder; nutritional disorders; Nutrition Disorder; nutrition disorders
Parent terms: is a acquired metabolic disease; is a Nutritional and Metabolic Diseases
Child terms with annotated genes: overnutrition (838); Wasting Syndrome (4); Infant Nutrition Disorders (1); Malnutrition (239)
